Organism: Mus musculus
Source: miEAA, GO Annotations indirect mature

microRNAs (1):
mmu-miR-15a-5p

microRNA set: miRNA-mediated gene silencing by mRNA destabilization (GO:0035279)
